# ornithine transport

Organism: Canis lupus familiaris
Source: Gene Ontology annotations
Aspect: biological process
Evidence codes: IEA electronic annotation

The directed movement of ornithine, 2,5-diaminopentanoic acid, into, out of or within a cell, or between cells, by means of some agent such as a transporter or pore.

Genes annotated directly (2):
- SLC7A1 (solute carrier family 7 member 1): involved in, IEA
- SLC7A6 (solute carrier family 7 member 6): involved in, IEA

Further genes annotated to more specific terms (4):
SLC25A15 SLC25A2 SLC25A29 SLC7A2

Identifier: GO:0015822
Parent terms: is a amino acid transport; is a carboxylic acid transport; is a nitrogen compound transport
Child terms with annotated genes: L-ornithine transmembrane transport (5)
